# Temporal association areas, layer 5

Organism: Mus musculus (genes given as human orthologs)
Source: Harmonizome dataset Allen Brain Atlas Adult Mouse Brain Tissue Gene Expression Profiles
Set type: tissue
Association: gene-tissue associations by differential expression of gene across tissues
Measurement: gene expression by in situ hybridization

High expression (928):
ZNF648, NEURL1B, NAP1L3, PTEN, MINDY4, BAIAP2L2, GNPNAT1, CRK, TRPC4AP, PRPF39, MAN2B1, WDR33, ZC3H14, LYAR, CD300LB, USP13, ERICH6, CASP7, POLR3H, ADAM18, MTA1, CD40, ECD, STRC, AGBL4,
EHHADH, KRT24, L3MBTL3, CLDN9, ECI2, NUDT14, RPS27A, TRIM38, MCM7, GPKOW, SEC22A, CEACAM1, DDX42, DCAF5, CNEP1R1, ACAP1, LCLAT1, GLIS1, MYO9B, CAMK1G, ROS1, AGER, SMG7, CPPED1, PCLAF,
ZP1, BYSL, BCDIN3D, CDCA2, IRX6, SYP, LYSMD4, FERD3L, TNNT3, MMADHC, KNSTRN, CTRB2, ARL8B, DDX25, NEIL3, RHBDF1, NPM2, DUSP26, HUS1B, WASHC3, CTSG, PTCRA, IL12B, ARTN, ZBTB33,
AKIRIN1, RAPGEF6, OR51I2, SLC17A5, NR3C1, UIMC1, USP10, RGS3, POLR1H, MSC, DYNLL1, CREB3L4, PABPN1L, KCNK4, TRPM8, LHFPL1, CABLES1, DNAH5, WHR1, RSF1, DNASE2B, KRT82, AMZ2, LOC728637, BBIP1,
GTPBP1, ATP1A1, DDHD2, FAM110D, LLGL2, TOGARAM2, ADAM7, B3GNT3, POLA2, MYCT1, EED, APBB1IP, KRT1, BMAL2, YIPF3, DSN1, MLLT10, DR1, GPD2, UBAC1, DTX4, RD3, MAPK14, SLC10A7, LACTB,
UCHL5, NPPC, NFYB, BIRC2, TVP23B, NOTUM, RPA2, FBRSL1, MALSU1, DPY30, UBXN2B, TIMM21, LYPLA2, CMKLR1, FOXN2, ACVR1B, MDFIC, HR, ZNF560, PHF1, DNAH14, ZNF236, CRACR2B, HSPB6, ASRGL1,
GDF7, CHEK2, PIK3R5, SKIC8, CGGBP1, TAF5L, MTMR7, TCTN3, ZNF428, WNT9A, OAZ3, TIMM8B, ATP13A1, GPR21, AHRR, SIGLEC10, PPP4R3B, NKAP, PEX11A, FTH1, C12orf57, FAM174A, DDX54, ZNF366, BNIP1,
CCDC138, PABPC1L, FHIP1B, LRWD1, ESRP1, ENDOV, ZBTB26, SNX5, TNPO3, PLAUR, TENT2, CCDC169, HNRNPUL2, UNCX, AGBL1, CTPS2, CLDN8, PCK2, VDAC1, AMMECR1L, CDK5R2, RCSD1, R3HCC1L, BMP8A, KLHL40,
FAM124A, LRRC2, CDIPT, BARX2, CIT, RAB28, SCEL, SPOUT1, LIG4, SLC34A3, AMBRA1, TAS1R1, LUZP2, APOB, DCBLD2, ZNF280B, PODN, GIMAP8, ATG4C, GSTK1, CENPH, FADD, TMEM117, DBT, SH3GL2,
DGLUCY, BIRC7, GMPR2, STOM, GNA12, ASCC3, CEP95, SERP2, SBDS, STARD7, LIMA1, TBC1D19, MSTN, SUGCT, ATAD1, UTS2R, ACIN1, SNAPC5, SH3GL3, SLC39A1, ARHGAP26, AASDH, RIOX1, ZNF436, SPRED2,
CNNM3, JADE3, FOXF2, ALDOA, CSNK1D, MYO3B, CRLS1, LMBRD2, EIF3E, UBIAD1, JCAD, MRPL55, CYB561A3, SLC9A4, ATP6V1G2, FBXW5, OSBPL10, SIRT7, KLHL42, MET, ZNF169, SLC10A3, YTHDC2, ACSS3, C17orf58,
NFATC4, RPS19BP1, NDEL1, RXFP1, SAA1, HIC1, C16orf96, SAMD7, NYAP2, FKRP, CD8A, HSH2D, SPINK5, CCDC28A, RALGAPA1, RTF1, FOXD2, FLAD1, ARV1, SPC24, CCDC70, UFL1, WRAP53, CFAP184, SLC30A7,
BAG5, ELF2, ANKRD42, RBM39, FETUB, CD34, KMT2E, EFHD2, SLC30A4, UNC13B, FCMR, ENTREP2, TMEM138, RAB20, RRAS, NBEA, ZNF281, TRAPPC3L, ADAM17, AFDN, RALY, ZC3H11A, ZC3HAV1, ING2, PRADC1,
OSGIN2, INTS7, MEN1, CLEC4F, TESMIN, XTBD1, DCAF12, PPEF1, DPP10, RECQL4, UNC13A, SEC14L2, LOC101928220, KLF5, OVOS2P, LRFN4, IFT56, SSU72, RSPH14, NCOA5, IRF2BP1, SUMO2, DIMT1, ORC4, BCL9,
CASP9, POU4F2, KLHL30, ZSCAN5B, HAUS2, EGR2, PHF21B, NRAS, DUSP23, GNL3, MSL3, CNNM4, DTWD1, PTK7, KEL, CNIH4, RAD52, DSC1, CCDC9, PDCD10, ASTL, API5, LRRC32, IFI16, TAOK1,
CAMK1, GRK4, ZNF652, MYL1, MAPK7, CCDC33, BAZ1A, THNSL2, BEND7, GAL3ST3, CXXC4, TIGD5, WDR83, POLR3C, RXRB, BCL2L11, IFRD2, VPS26A, PTRH1, AGMAT, LAMC2, FEZF2, DLG1, SLC25A23, NDFIP2,
NUCKS1, TMEM167B, HMGCR, SPTY2D1, FAM167B, FERRY3, SLC49A4, GPR61, TMEM132A, SFRP4, STUB1, GNL2, GRPR, GPR143, ENY2, LINGO1, KCNMB4, CDYL, MYOG, ADAMTS9, IKZF2, CA5B, NME4, TMEM247, GRM3,
CYTL1, KIF27, UCMA, SRMS, WWTR1, FDXR, MAP10, SLC19A3, SPRED3, CDT1, YKT6, POLQ, ALG3, HERC2, TBCCD1, BNIP3L, LPCAT3, ABCA6, SMARCA2, SAMD4B, PTP4A2, ZNF593, PRR15, ACTR1B, SLC41A2,
ABCE1, POLR2J, FKBP8, KCNT2, UEVLD, DUSP29, MCMDC2, DYM, SOX30, TMBIM4, ARFIP2, SYN1, SLC52A2, ANGPT1, RADX, RBBP4, FBXL18, MID1IP1, DAPK3, LETM2, TRPV6, NMUR2, ABI1, URI1, CCN1,
IL1RAPL2, CEP170B, ROMO1, HEBP2, RBM26, CHEK1, ELK4, IL27, PSMA5, GOSR1, RAC1, OGA, USP53, FRAT2, P4HA1, WDR17, KPNA3, PDLIM1, GFY, NUDCD3, KCTD14, MON1A, CREB3, TTC21B, CCDC148,
EFHB, OTOA, CYP8B1, CTLA4, AFG3L2, DDX19A, USP7, ZKSCAN8, YPEL3, CCL5, HERC4, LACC1, RNASEH1, UBN1, ADGRG2, EFL1, TBL1X, CNOT6, KLHDC2, SLC25A14, C1orf56, HM13, KLHDC1, AKT3, LCN12,
CD44, CDH26, DIS3L2, IL13, C6orf141, CHURC1, BRSK1, SPPL3, RBM15B, MTX1, ADAM15, UBE2Q1, DAB2IP, PIH1D1, LNX2, ARL16, SFXN3, ARL11, SPIB, MATR3, CBY3, VSIG8, TXNDC15, TCOF1, ZSWIM7,
DACT2, XAB2, PIK3AP1, FIMP1, CASP4, FANCG, CYRIB, GLOD4, ACTR6, CDC50A, CCDC39, HIVEP3, UVRAG, GID8, CD207, GSTM2, ARFGAP3, CALHM6, GMEB1, ACP3, SCN2A, ATP5MK, IFT22, PER2, SH3PXD2A,
KIF21B, SLC9A2, HOXD8, MICAL2, MYL4, DNAJC8, PTGIS, DNAJC28, HORMAD2, SLC18A1, ARF1, GYPC, EXD2, MAF1, TFAM, PCDHB14, ZNF282, ANAPC7, TMOD4, MAPK8, FBXO41, TIMM44, PURB, SYNGR1, RCOR1,
LHX2, LMO4, HOXC13, DZIP3, ZDHHC2, STAMBP, CXCR1, TTC28, OTOL1, SSH1, INTU, EHBP1, PTRH2, RNF217, ASTN1, HNRNPLL, STOX1, HHIPL2, DNAAF6, PXDN, PFN4, TRAPPC1, PLAAT5, PHETA2, SNAP47,
TSPAN32, PODNL1, GRAMD1B, SRM, DOC2A, CCKBR, THPO, STX1A, NOX3, PRICKLE3, PIBF1, TCEAL5, DUSP9, SLC30A1, LYPD8, APEX1, SRPK1, PLXND1, MISP, APH1A, CDKL5, SORCS1, SNX30, TBX4, MYADM,
ZNF274, GRIN2A, JSRP1, CIMAP2, SKAP2, RPL7L1, KIF20A, TSLIG1, ATG12, TMEM50A, CYP7A1, DNM1, SPTBN4, TNNC1, ELL, THAP7, SLC2A10, KLF6, EPHB6, CERS5, CCNYL1, HIF1AN, R3HDM2, EIF2AK4, EPB41L2,
TAF9, SARS2, CCL4, TSPAN13, RPUSD1, FSD2, TMA7, TMIE, ARHGEF39, SENP1, GMPPB, CAV2, CD40LG, RGS12, PRR3, CTNND2, SRR, TBC1D7, TBC1D24, LARP1, ARB2A, PXMP2, CXCR4, GOPC, TRIM63,
EFR3A, SMIM24, FANCD2, CLCN3, GCK, AVPR2, RIMBP2, HSPA1L, KHDRBS3, UBTD2, RUBCN, HKDC1, AGXT, PTPN6, ZDHHC16, MAST3, MIOS, GP6, ZDHHC21, ALPK2, USP1, KLRG1, EIF4E, RIPOR1, TMEM121B,
CXADR, CNPY4, RBFA, SNCB, CCNC, PPWD1, CHRND, SP4, DENND4C, GTF2H4, HMX2, CPXCR1, SOCS2, COQ4, NUMBL, SSTR5, IGFN1, PCNP, IPO7, PRKAA2, PITX2, NKAPL, NCALD, FTSJ3, MAP3K5,
ANKZF1, PSMB3, FAAH, KIF15, DOCK3, YBX3, A1CF, RGS4, PPP1R10, IKZF5, CYP3A7, INSM2, TRIM6, MOS, CNRIP1, ELK3, G6PC2, CCDC54, NME6, CUX2, ARX, PCDHA5, CYP27B1, FAM76A, GDF5,
GRIK3, EXTL1, PPP1R12A, YJU2, PPAN, NIBAN1, DUSP6, GPAM, SLC35A4, DHH, BCAS2, CHAC1, TMEM131, NMD3, INHBE, SATB2, LYRM1, HMCN1, SLAMF6, CORO1A, EFCAB6, ARID4B, YPEL1, KDM7A, PPP1R3A,
PTX3, SMIM19, ARL4D, TMEM154, CIMIP2B, GIMAP4, CRYL1, ANKRA2, HPS3, ATG14, PTAFR, SLC25A44, SH3RF3, CLCA1, BHLHE40, NCAPH2, EPHA5, TBCE, RTN4RL2, SMARCE1, CMIP, F7, NSG2, PDIA2, KLC3,
ST6GALNAC1, CENPC, FCHO2, BORCS6, NAF1, C2CD4C, PIP5K1C, PLA2G4B, NCR1, MCEMP1, ZFP92, TRIM33, BKGD, TTYH3, PCDHAC1, RASL11B, RIBC2, CNTF, LRRN4, PGM2L1, TFDP1, PSMD3, PFDN1, MCL1, COX20,
MAPKAPK3, ZNF777, SIMC1, METTL23, DIXDC1, UGT1A3, MEF2C, HSPA12B, LYPD4, GPBAR1, POFUT4, GUCY1B1, SPATS2L, OFD1, C5, AK9, PTGES3L, HSPBP1, PKN1, DOK5, CLHC1, SELENOK, DEF6, SNX12, DNAJC14,
PCF11, FOS, LRRC41, LASP1, CFAP57, SATB1, INPP5D, ACSM3, BMP2K, TMEM256, ECI1, TMEM68, TMEM86A, CYP4A22, TLE6, ALG6, TMEM178A, ARHGEF5, NAA20, DUSP18, CEL, ZSWIM8, C10orf90, FAM53C, RCVRN,
ZNF524, INHA, C19orf81, NMT1, DNASE1L1, P2RX4, PCNX1, FAM131A, ZNF655, FBF1, METTL5, PPP1R15B, SFT2D1, WDR82, GALNT9, RTF2, JAGN1, NR4A3, PRSS16, FGF2, PRDM1, B3GNT7, TUT1, C1QTNF9B, PKMYT1,
SYS1, AMZ1, KIF2B

Low expression (659):
POLR2B PIK3R4 SLC5A8 RAB13 MSANTD3 ITIH5 SLC33A2 SLC9A8 UFC1 CRYBA2 CHGB FLT1 TMCC3 RNF216 RBBP5 RIC8B LRMDA FKBP9 GSTCD TKTL1 OR8I2 NANP MS4A7 NFATC1 REEP4
EBF3 LAMP2 ALDH1L1 HES3 C1GALT1 DOCK8 PTTG1IP FBXO8 RASSF9 KIAA0040 MARK4 PEX3 ANO1 SLC7A6 SFSWAP MEPCE EVI2B IER3IP1 FBXO5 SFR1 CAPN9 OVCA2 SMG9 TMF1 RPS26
LRRC20 FFAR4 GP1BA UQCRC2 EPPIN ATP2C1 GOLGB1 TRNT1 MYRF LPO ADAT1 ZFAND2A TRIM31 BCAN SYCP2 HOOK3 BMP6 IQCF5 NAPEPLD AHSG AP2A1 PAQR6 ZNRF4 PI4K2B DERL3
PDGFRB MUM1 CTSS CDK5R1 ROPN1L CHD7 RTL3 SPATA33 DYNLT2B MIOX C20orf141 TREX1 GLB1L PDIK1L ZFHX3 WBP1 SARDH RBBP6 PKNOX1 HAUS1 DET1 SURF4 ADAMDEC1 CYP1B1 TRPM5
WNT1 MAPK6 LDLR PPP2R5B TSPAN7 VIM NUP93 HSD17B2 RARRES2 RAB3IL1 FBXO36 FBXO28 NAALADL2 SLC30A10 PRKAA1 PCOLCE2 TM4SF20 PLP2 GTF2I DDX17 SBNO2 AXIN1 GNG7 AUH TIFA
NPC2 EIF5 SLAMF7 CYP4F12 MRPL4 INCA1 BEND3 GLI1 EXOC3L2 KDM4B RBP3 ESS2 PPP2R1A RRAGA LRRN2 IMPG2 MIMS1 WDR46 NFAT5 KRT5 KRT34 CRAMP1 STYXL1 SDC4 TRIM9
LOXL4 ATP1A4 ZNF263 MYOC EIF6 AAMP RASSF8 MTSS1 GSTM4 TRIM50 LRAT CD8B CMKLR2 ANGPTL4 MTOR CACNA1C ARMH4 EFEMP1 HDC OR1I1 SMIM3 GZMH SLC35E1 HELB DNMT3B
RBM27 MZT2A NLRP3 PPP4C OR2AG1 ZNF687 ZFAND5 MORN3 CSNK2A1 PEX7 SERPINF1 TMEM176A LY6G6D CMA1 TCF7L1 UCK1 FAM184A TXLNG MOK MPND PLD2 LONP2 USP51 NT5C3A AMDHD2
FEZ1 IDH2 KYAT1 ALS2CL TIFAB MTR RIOK2 ZNF276 TMEM185B TNFSF14 PADI2 DHFR H1-6 S1PR2 IFIT1B APOF PNPLA6 EMC6 TMBIM1 PDGFRL HDGF GET4 RIT1 CD164 RTL8C
TCIRG1 LGALS3 ADI1 SLC38A10 PATE2 KLHL24 GABRG1 ZSCAN10 TMEM45A UQCRC1 SLC38A9 NANS CELA1 DHRS13 NHP2 GJC3 SPP1 BTBD16 RCAN1 ZBP1 RAD51 CPSF1 PEX6 AP1S3 TEDDM1
PNP PELI2 ZC3H11D SAMHD1 VARS1 TMEM53 COL8A2 P4HB OR1M1 SNAPC4 C3orf52 APOOL WDR55 CFAP263 TTC24 MGP OR52B2 GRM6 C8orf58 EXOSC3 TTC16 SPTSSA PRDX6 METAP1D REPS1
PCGF2 RBL2 ARHGDIB MPST OSTC RACK1 SLC39A13 TMCO1 SLC28A2 FAM162A SLC34A1 MPEG1 MAPKBP1 TTPA MED12 L3MBTL4 CCDC177 POLE3 SMU1 TRAPPC5 IL7 CTNNAL1 AVPI1 ASB1 MARCHF3
ERLIN2 TOP3B ELOVL4 CEP120 LIN7C MDGA1 CEP164 PPY CCNDBP1 PARP12 TASP1 SCPEP1 RUBCNL ZSWIM5 IMMP2L PWP1 SEPHS2 RAB21 OAS3 H2BC4 ZNF205 EGLN2 CASR CISD2 SSUH2
ADD1 POFUT2 UPF1 SLC35F2 WDFY1 CHORDC1 CHPT1 WDR81 TLR6 PIK3CA SRPRB SLAIN1 SLCO3A1 SCN10A SERINC5 CACHD1 FGFR1 RFK TCL1A SIGLEC8 ABCA2 SSR1 CCDC47 DSCC1 TMEM150B
ZNF358 WNK1 SLC35A3 BCAT2 BCL2L1 SCRN2 BLCAP GARS1 BBC3 MRPS5 PPP4R1 SRP72 ZMYM1 STOML2 ATP1A2 MTM1 SLC38A1 LOC100129924 SLC22A12 KIRREL2 LINGO4 SERP1 WASF1 MASP2 SLC26A5
IDUA PTBP2 BRD10 MARCHF8 DDX24 TESK1 MED28 PIP5K1B BRMS1L GORASP2 LRRC14B ELOVL6 DSP TP53RK GLI2 VCL LCA5L BAMBI ETNK1 MOB3B NEU2 TNRC6A THOC3 TXNRD3 CENPF
PPHLN1 TSN TMX3 EPYC ELOVL3 UTF1 DNM1L BPNT2 FAM199X ST7 ISLR PTGDR2 FBXL13 REG1B ERLIN1 PIAS2 LOC102723903 TEX261 LPAR6 SPAG7 PHF2 TXNDC11 OR11H6 KLRG2 SLC6A15
HTT UBE2V1 RRH EPM2AIP1 IFT52 TRIM68 SALL4 SUV39H2 C2 GLO1 GNGT1 LRP2 NBAS DLEC1 COL5A3 DPP6 UBR4 CLDN10 PARVG GTF2H2 TCHP CD74 SCG2 ALDOC HDAC5
MOSMO UPK3B RPL19 NDE1 PCYT2 SMARCD3 FABP5 UBLCP1 BICRA PSMG2 YPEL2 SMTN DCSTAMP TLE3 FCHSD1 PAX5 NDRG2 FZD8 CSDC2 LAIR1 TIMP1 SRD5A2 CD302 PAPSS1 SOD3
RAB37 RAD54B CCND3 HHAT DDX5 SEC24C AXL KLHL34 FRRS1 DHDDS ITGA9 COL1A1 PLCE1 CD79A MAGED2 CNTN2 FHIP2A PYGB BCAT1 GCLC GPAT2 GTPBP10 CTXN2 GRM1 GFAP
RSU1 UBXN10 SYK UCK2 ATG2B NOTO PSMB6 LGALS3BP INCENP GLE1 CACNB2 SLC39A2 MLF1 GLB1 MAPK8IP2 CKAP2L FAM221B PTX4 CMPK2 TKT EFHC2 UTP6 SYPL1 COPG2 MMP9
RASA1 CALR3 PABPC4 TNFRSF21 NEURL2 MBTD1 NIT2 VPS50 THEM5 LRCOL1 PELI3 PDIA6 BET1 KCNG4 B3GALT5 WBP4 MAPKAPK2 RPL24 SLC15A2 CAAP1 MDH1 NECAP1 CRAT ACADS NAA80
ATRAID FIG4 TAF15 PDXK ARHGAP22 SFT2D2 BANF1 STON2 C6orf118 COPA SLC15A5 UQCRQ SLC7A2 AGXT2 ILF3 HADHB INPP5A GHITM KCNQ1 LYSMD3 GCM1 FPGS TLE5 SASH1 OR51T1
LRRC36 NDUFS3 BRCC3 CHST3 CYP2E1 MOBP TNFSF13B ZFAND2B CYP2S1 RHOC FAM221A GPRASP1 ATP1B3 ECH1 COA8 KDF1 COLEC12 SOX13 AAR2 MBD4 RFX1 TSR2 MRPL51 CACNA2D3 BCS1L
GPX1 VWF SERTAD4 BDKRB1 SULT6B1 PTHLH GPT2 FIBP TOR1A EFEMP2 TEX11 ZFR CD248 NODAL KBTBD3 HEMGN ANKMY2 COL11A2 ARRDC5 PKIG RPL7 ITM2A DNAJC15 VSX1 TCF19
KRT4 CHAF1A RBM38 ZFP30 LRIG1 GNAS TXNDC2 PIGP ALDH6A1 FAM3B LCOR TRIAP1 WDR25 SNRPD2 DNAH8 BACC1 FAM151B SS18L2 ADAMTS6 CEP63 HECTD4 C6orf136 SNX20 HAPLN2 TCEA3
FZD1 FXYD4 CMTM5 MEGF11 AGMO NOC2L NOTCH3 TMEM143 PDK4
